Jaw Abnormalities
Homo sapiens, Comparative Toxicogenomics Database

Identifier: MESH:D007569

Marker or mechanism genes (6):
- OTX2 (orthodenticle homeobox 2): PMID 12183386
- PCSK5 (proprotein convertase subtilisin/kexin type 5): PMID 18519639
- POLD1 (DNA polymerase delta 1, catalytic subunit): PMID 23770608
- SHHA: PMID 16580747
- SMO (smoothened, frizzled class receptor): PMID 16580747
- TWSG1 (twisted gastrulation BMP signaling modulator 1): PMID 15013800
